Organism: Danio rerio
Source: ZFIN single-gene phenotypes, by affected structure or process
Aspect: zebrafish anatomy

Genes whose perturbation gives this phenotype (4):
- crbn (cereblon): (physical object quality) WT + MO1-crbn ZDB-PUB-100317-2
- ext2 (exostosin glycosyltransferase 2): (aplastic) ext2<tw25e/tw25e> ZDB-PUB-001101-7; (aplastic) ext2<to273b/to273b> ZDB-PUB-001101-7
- cul4a (cullin 4A): (physical object quality) WT + MO1-cul4a ZDB-PUB-100317-2
- tp63 (tumor protein p63): (absent) tp63<upo501/upo501> ZDB-PUB-190713-3

Phenotype: apical ectodermal ridge pectoral fin bud
Apical ectodermal ridge that is part of the pectoral fin bud.
Identifier: ZFA:0000085
Synonyms: AER pectoral fin; apical ectodermal ridge pectoral fin; apical ectodermal ridge pectoral fin buds; apical ectodermal ridge pectoral fins; apical fold pectoral fin
Parent terms: is a anatomical entity; is a apical ectodermal ridge; part of pectoral fin bud
